Gene set: SPI1
Organism: Homo sapiens
Source: Harmonizome dataset MSigDB Cancer Gene Co-expression Modules
Set type: co-expressed gene
Association: gene-gene associations by co-expression of genes across collections of microarray samples
Measurement: gene expression by microarray or RNA-seq
Spi-1 proto-oncogene. This gene encodes an ETS-domain transcription factor that activates gene expression during myeloid and B-lymphoid cell development. The nuclear protein binds to a purine-rich sequence known as the PU-box found near the promoters of target genes, and regulates their expression in coordination with other transcription factors and cofactors. The protein can also regulate alternative splicing of target genes. Multiple transcript variants encoding different isoforms have been found for this gene. [provided by RefSeq, Jul 2008] (NCBI Entrez Gene Database, 6688)
Link: http://www.broadinstitute.org/gsea/msigdb/cards/GNF2_SPI1

Genes (34):
VASP LY96 APOBEC3A RARA MSRB1 IGSF6 TLR1 HCK LST1 P2RY13 CLEC7A C5AR1 SECTM1 ARRB2 SPI1 FPR1 NADK AQP9 MNDA FCGR2A FRAT1 MYO1F GCA TNFSF10 PLXNC1
BACH1 PILRA PPBP UBE2D1 FRAT2 CSF3R FOLR3 NCF2 TMEM127
